Factor: GATAD2A (GATA zinc finger domain containing 2A)
Organism: Homo sapiens
Source: GTRD 20.06 (part 1 of 8)
Method: at least one ChIP-seq meta-cluster of the factor in the promoter, -1000 to +100 bp from the transcription start site

Bound genes (21956):
SNORD3J, LINC00886, RNVU1-32, KBTBD3, PSMD2, PRXL2B, ENSG00000230899, SLC16A14, GGNBP2, BACH1-IT3, MIR548AW, ACOT7, EML3, LZTS2, MCRIP2, SLC9D1, LLGL2, COPS8-DT, ENSG00000262495, IGF2BP1, AC008406.3, CGA, RBM26-AS1, SEPTIN11, RNU5A-8P,
SYT1, LOC105378482, ANO4, ANXA2R, HHIPL2, SLC25A3, FAM3A, WNT6, SBNO2, MZF1, RTP3, RCAN1, PECR, SHQ1, CRACDL, IQSEC1, FBXL19, DDX11-AS1, GMPS, CUTC, SNHG21, AC135048.3, ENSG00000270111, ENSG00000249852, EEF1A1P35,
UGDH-AS1, DDX59-AS1, WNT16, ENSG00000228801, ENSG00000237026, CTNND1, UFSP1, CISD3, BMP2K-DT, FRG1JP, USP22, DNAAF2, NKX6-3, LINC00102, TGFBR2, ENO2, ENSG00000224988, SEPTIN1, CYP1B1-AS1, HERC5, AC007922.1, PPP1R26-AS1, AC074050.2, C1orf21, ZNF107,
PALM2, MIR3936HG, EOMES, PPP1R8, ITGB5, ZNF548, LOC124904769, EXOSC8P1, SEMA4B, KIF21A, CEBPG, MIR1537, AC103952.1, NCS1, ABTB3, TRIM26, TWSG1-DT, PRR15, PITHD1, RNU6-287P, NAF1, AC100821.2, RERGL, RNU6ATAC32P, KCNJ11,
ENSG00000214796, XIAP, CTNND2, IRF3, PRCC, CUEDC2, NRIP1, SEMA6D, FOXJ1, ARHGAP42-AS1, MOV10L1, SMDT1, RNU6-411P, FMO2, AOC4P, TOB1-AS1, ENSG00000224063, DEDD, CCDC86, SHARPIN, BTAF1, TMPPE, ARHGAP4, THY1, ELOVL2-AS1,
MGAT5, ACVR1B, ORMDL3, PPP1R12A, SSTR3, ZNF121, SRI, ARHGAP11B-DT, CCT6B, SEC13, PEX3, PTRHD1, RAD23A, SESN3, CALCR, NDRG2, ANKRD40CL, IFIT2, PABIR1, GPRASP3, SHROOM1, ING3, MIR5696, ADGRV1, ORAI2,
USP28, TMEM50A, HGFAC, RDM1P5, SPIRE2, PPP5D1P, ARL6IP1, AC006055.1, LINC02851, EPCAM, ELK3, ENSG00000280916, ENSG00000272869, PDCL3, BRD1, LINC02900, GMEB2, IRF2, ZEB2-AS1, ZNF606, ENAH, KATNAL2, QTMAN-AS1, ENSG00000233708, TNS1,
TIMM10, GPATCH3, TPBGL, ZNF423, OSBP2, KPNA1, ZNF714, TERLR1, ENSG00000279114, ENSG00000275871, MIR5580, ENSG00000248538, LINC01276, AC093627.3, CCDC149, PPP1R1C, SF3B5, PHKA1, NOVA2, TPST1, HTR1A, PPP1R9A, DPYSL5, HDDC2, AL590727.1,
CFAP57, THUMPD3-AS1, LGR6, PGAM5, TATDN1, CGRRF1, MOXD1, XKR9, EPC2, ENSG00000260281, SLC5A10, H1-3, LINC02872, LRRC8B, MORN4, ACSS2, SEC14L6, GEMIN4, DOP1A, GATAD2A, ENSG00000279901, CHRDL1, NSMF, EPS8, AC017104.3,
POFUT4, ENSG00000280277, MATR3, RNU4-1, SEPTIN6, C19orf48P, STRAP, ZXDC, NOL4, RNF214, DHRS11, SUN3, KRABD3, CHST10, SPTY2D1, TMEM177, ENSG00000233038, AIDA, NTF4, RPSAP10, ADCY3, ENTPD4, ZNF566, TOPBP1, MAPK8IP1,
MINDY3, SNCA-AS1, ALKBH6, SLC27A1, IL1R1, CCDC47, SEPTIN9, FAM86KP, ATF6-DT, ARHGAP1, ENSG00000260990, ENSG00000224786, PAGR1, CACUL1, AP001496.1, RNF34, CYP24A1, METTL21A, AMDHD1, DESI2, FAM193B, GALP, PRPF39-DT, GAS5, ENSG00000251164,
GRN, PFKP, EMILIN2, AC007491.1, CCDC136, ZBTB45, PDGFC, EMC1-AS1, NT5DC3, H4C12, ZDHHC17, FAAH, LOC105370941, LINC00921, ADA2, STIL, TMEM39A, MIR133A1HG, PTEN, ENSG00000227803, MRAP2, KIAA0040, PACSIN3, RELT, MTMR14,
AL139383.1, ENSG00000224856, ENSG00000232369, FAM209A, DCAF11, CDKN2B-AS1, CAPN10, SLC7A1, IFRD2, ZNF492, ENSG00000283393, CAMK2G, LINC00839, AL365436.2, PPP1R1B, TMEM14C, KLHDC7A, NUDT7, TIPE3, ATP6V1E2, AC079210.1, AC005342.1, SLC25A12, ETS1, PLPPR5,
MMS22L, MOAP1, SPAG1, H3-3A, TTC9-DT, ADAMTS14, CNOT9, ZSCAN30, ENSG00000232445, FAM135A, KIF22, ENSG00000230845, ONECUT1, IRAG2, OGFOD1, ALDH1L2, EPN1, LINC02747, CALB1, ENSG00000264289, ASPH, TCF24, SYP, LYSMD4, LOC105372969,
LINC01014, ENSG00000277602, ENSG00000228814, IGDCC4, SLC38A1, SUMO2, MIR132, MED6, DEPDC5, CCDC88C, AC093083.1, CRTC3, RNF187, LOC283683, DPF2, MYCBPAP, AC079336.1, ENSG00000267312, ATP5PD, ENSG00000223559, KIAA1191, UNC13D, ENSG00000280385, RRN3, ZFYVE28,
ENSG00000249412, ARHGAP39, RTL9, RNFT1, RCOR2, NDUFAF8, ENSG00000262099, CLMN, ENSG00000251151, PODXL, RPL8, AL731684.1, SAXO1, ENSG00000215006, TFAP2B, PTOV1, ERP27, AC087521.4, LRP1-AS, TULP3, RAI14, CD244, RBM27, FAM86B3P, ZNF713,
AL662791.1, GNG12, AL357140.2, REEP1, LINC02481, JAM3, FAR2, ALG10B, ENSG00000257139, AL049536.1, GAL3ST1, LINC03103, ENSG00000281126, SLC16A1, RBM4, ZNF264, SDHAF2, AC013437.1, TRAF1, ABCA3, LINC01825, WDR47, RDH11, HOXC4, GPRASP2,
CCL25, IRX3, COL8A2, COBL, RNU5A-1, AJ009632.2, ZNF691, ENSG00000258887, DENND4B, VSIG1, CYB561A3, HSDL2, MIF4GD-DT, C1orf74, ADIPOR2, ZNF566-AS1, GAN, DUSP18, SLC25A5-AS1, CEP95, MSH6, MIR153-1, AC026471.1, SECTM1, RPL27,
DDX19A, SNORA70I, GLRA3, LOC124906712, ENSG00000256646, CRYBG3, ISL1-DT, RPLP1P10, GTF3C6, ACOXL, LOXL4, AC074183.1, NAA60, UBE2Q1-AS1, ABLIM3, BCL9L, TCEANC, ENSG00000227814, XBP1, ENSG00000255054, ERG, LONP2, CD44, CEP63, PGLS-DT,
ENSG00000166848, ACOT9, ST6GALNAC6-1, MEX3C, PABPN1, OAZ1, CRIP1, TMEM256P2, AC003101.2, ADAM23, B2M, TMEM223, GNAS, IL13RA1, ENSG00000272556, MEX3A, GASK1A, FADS3, HISLA, AC068672.1, C5AR1, ENSG00000267952, STOM, ITGB1, FHIP2A,
RPL29, MT-CO1, FASTKD1, ZNF529-AS1, TRBV8-1, SON, ENSG00000280607, FHIP1B, HAPSTR2, CALHM2, EPB42, ARC, AC121154.1, PKN3, CRYBG1, MRPS27, FBXO4, TUBB3, ZNF551, ELOVL6, AP001005.3, AP000426.1, GLCE, SCAF4, AC090983.1,
ENSG00000225046, FGF8, LINC01481, NBPF11, DYNC2H1, TELO2, SLC68A1, RPSAP20, MRPL45, ABCG4, NBPF1, FLVCR1, ENSG00000258311, GALNT8, ENTPD3, MCM8-AS1, CST9LP2, CSPG5, HEXD, ENSG00000266486, ENSG00000278999, TRNP1, ATP5F1D, ZNF417, SLC1A2-AS2,
ENSG00000229190, UBE2N, PIP4K2B, POLR3C, ENSG00000251301, AC009133.4, TMEM53, ENSG00000278962, CCDC68, ZNF385B, SCARNA13, SEC1P, BSG, NCOA6, MANBA, STC1, EBAG9, BBIP1P1, ITIH1, TMEM131L, ENSG00000278963, VEZF1, MCIDAS, PRMT2IP, ABCA9,
ENSG00000255508, ISG20L2, ARL5A, LOC124904116, ZMYND12, ENSG00000260455, ARHGDIA, KEAP1, RNA5SP60, PAX8-AS1, AZIN1, SCARNA8, NALCN, SNHG10, ABCA11P, ZNF761, USP12, TMEM138, SLC35G1, MACROD1, ENSG00000259661, MAST4, DCAF13, FLT3, TLR6,
HSPA1L, CASC2, DNASE1, ZNF701, EBF1, AC111182.1, ARHGAP42, LRRC17, PCOLCE2, PIGK, AGBL5-AS1, ENSG00000259053, KPNA6, CD34, FNBP1, INSYN1, LOC100421158, EHD2, PPP1R9B, ENSG00000236527, IL11RA, PCID2, HNF4G, ENSG00000274547, CTU1,
RCOR3, HIST2H2AA3, TDRKH-AS1, AC024909.1, ST6GALNAC3, NINL, PLCH2, SAXO5, COA7, CLSTN3, AL356309.1, DGCR5-1, DRC7, RASGRP2, NOL8, KIF26B, APOA4, ZNF382, CDC42BPG, COPB1, KRT19P2, MIR4522, CDKN1A, SCO2, PTPA,
EBP, KRR1, AL606970.1, PRR13, SEC61G-DT, RACK1, SMIM19, TRIM32, ZNF777, TRPM7, AC007601.2, INSL6, DNAJC30, CENATAC, APLP2, DNAJC12, PTGIS, GMDS-DT, ALMS1, AC002128.2, SCN3A, NASP, IPO11, EGFL7, NIPSNAP3A,
NRBF2, SCNN1A, RGS10, FAM186A, ENSG00000224579, BARD1, SLC6A9, RAB3GAP2, CEP164, RN7SL684P, ENSG00000223503, CPNE1, ERCC2, RHPN1-AS1, RNU1-103P, POLR1G, ENSG00000229922, NT5DC1, IGLL1, TIMELESS, PDXDC2P-NPIPB14P, SLC7A6, FOXK1, ENSG00000230530, RACGAP1,
PIP4P2, TBCK, RNU6-1027P, CBLC, TBC1D10A, RBPJL, BICDL2, MIR2113HG, LOC107984643, FLT3LG, CENPQ, BICRA-AS2, ENSG00000267287, ARF5, CFAP20, PBRM1, KPNA2, ENSG00000229167, AC007993.2, ENSG00000270343, LINC00667, MAP3K7, NOG, S100B, FOXO1,
MACROH2A1, ENSG00000233684, CAPN13, ENSG00000239926, ENSG00000141858, AC120053.1, AACS, ENSG00000253133, OXTR, MINDY2-DT, PDPR, ENSG00000249427, CDK2, TTC39C-AS1, ENSG00000266955, MC3R, DTD2, ENSG00000259943, ENSG00000254380, MIR1286, DBNDD2, MAP3K14, CDC27, SLC5A5, CRELD2,
BST2, BOLA1, GNL1, ENSG00000212541, ENSG00000249472, AP001330.1, SMARCAD1-DT, KCNJ16, ENSG00000280357, ZSCAN10, UBXN6, AL160408.4, TFF1, MRPS21, TMEM59L, ZNF33B, SLC25A5, BTBD18, FUT1, MT2A, ENSG00000253180, FCF1P10, USP49, MAEL, EFHD1,
TCF12, MOB4, SYNDIG1L, ORC2, RBM26, CYP27A1, BTN3A1, HMGN1, CELF2, VPS37B, SCRN1, ENSG00000251003, PHF20, ENSG00000280362, GGA1, ENSG00000256464, ZNF717, GRID1-AS2, PDCD5, CKAP5, EGF, TMEM242, YEATS2, ENSG00000227195, PIGL,
RGMB, SAPCD2, RN7SL713P, RNU6-117P, MYO15A, HAS3, ENSG00000214439, SLC35D4, AP005229.2, MAP3K11, CITED2, FALEC, AC018761.2, RN7SKP151, GRHL1, TOP2B, JPH2, CWC27, AC010401.2, AC090791.1, FGFR1OP2, ENSG00000237606, FBN3, NDUFAF3, OFD1,
ENSG00000267519, EHD3, NAPEPLD, AL596094.1, ENSG00000260475, INPP1, ACBD5, HNF1A-AS1, ERICH5, AC106028.2, IGLV11-55, CKAP2-DT, LRRC70, NMRAL1, ZNF737, FZD7, ARHGEF25, WDR45, HEATR1, ATP1B1, FDXACB1, MDK, MTRF1, ZNF396, ZNF721,
CCDC71L, CMTM3, PPM1L, SCRN2, SEC23A, VIPR2, CCDC174, PARAIL, GNAI3, ITGA2B, ENSG00000245552, TRMT6, ENSG00000218069, TMEM160, DCAF5, AGMAT, BRD9, CRPPA-AS1, ENSG00000163156, TERC, LIMA1, STIP1, RNA5SP243, DYNLL1, YTHDC1,
ENSG00000273047, SYT3, AC011815.2, DMXL2, TEX41, ZNF503-AS2, ZNF572, LOC101927572, DPY19L3-DT, FBXO7, MCM9, ZBTB43, STK11IP, H1-2, RAB30, MTND1P20, ALMS1P1, ENO4, ZMIZ2, KICS2, AASS, SLC35G6, FBXO30, LOC105373418, ENSG00000237166,
TDRD10, AC079305.1, DOCK5, NORAD, TMEM266, AC011747.2, RNF32, ENSG00000278822, DEPDC7, YWHAH, LRATD2, RN7SKP219, SAE1, ENSG00000234425, DIP2B, ENSG00000225940, SRGAP1, VEGFA, ITGA10, LINC01890, MFN2, ARRDC1-AS1, BMP1, SPPL2A, PARVB,
PHC2, LINC00898, SKI, RNA5SP158, MKLN1-AS, ORAI3, MFF-DT, MYPOP, SNORA72, NCAPG2, C2orf92, PHYHIPL, LOC100132280, CDK5RAP3, ENSG00000158169, ENSG00000254601, RAP2A, ZNF436, ENSG00000271943, ARID1B, RAB11FIP4, EMC2, RN7SL234P, RNA5SP126, LTAP1,
ENSG00000152926, ZMAT4, AC108482.1, AL158801.3, ENSG00000275945, IGSF23, PRMT2, PAPOLA, UACA, AZGP1, RPUSD4, GRB14, RRAS, AP001453.1, LINC03122, AL136301.1, ENSG00000231160, LGR5, C11orf65, EP300, ABCC6, CFAP74, ENSG00000263219, SNX14, SHLD2,
ENSG00000264404, IL4R, TRIM72, ARL4D, RER1, TM7SF2, COL6A2, RAPGEF4, SNORA48, ENSG00000283528, TLN2, NEIL3, WASF3, C9orf43, TUBA1B, EPHA5, JAK3, ENSG00000224208, ENSG00000282501, SLC61A1, RNU6-527P, RFNG, PABIR2, ITFG2, CCDC9B,
ENSG00000202360, ENSG00000233487, ACTG1, RNU5B-1, TMEM126B, TOP1MT, GNPNAT1, BBS10, COPE, FUT8, WNT2B, EYA3, CCDC38, SMARCD1, AL139420.2, ITGAL, AP000553.2, AL137224.1, ZNF410, ZNF85, KATNA1, EPHX4, HNRNPH1, RNVU1-15, TRIM6,
FAHD2B, AC123595.2, YIPF2, NCOA1, CCDC88C-DT, ATP8A2, SNORD84, SFRP4, ADAMTS1, ENSG00000253468, NT5C3A, ENSG00000277427, SLC25A35, ATP5MC3, ARHGEF15, DNAAF1, EMC7, ENSG00000214189, PPARGC1A, PHF7, SNORD61, RAB3IP, HARS1, AC015802.1, TRAJ60,
ENSG00000253390, XK, ZNF674-AS1, PDE4B, NAA30, TCFL5, AC087388.1, NFS1, DENND1A, ENSG00000229831, HGSNAT, FNTB, LINC02321, ENSG00000233827, WNT10A, RAG2, ZNF575, STRIP2, MRPL40, SIKE1, LINC01619, ENSG00000260650, MLPH, ELOA-AS1, TSFM,
UBE2U, CARD10, GJD4, OCRL, TMEM132A, SLC6A8, AC018521.6, MTM1, SCN5A, AKAP6, PIK3IP1, NIFK-AS1, AL080317.1, TBC1D8, PYURF, ENSG00000260493, ENSG00000228782, JOSD2, ENSG00000282682, GBF1, PIGB, C22orf15, RRP36, SH3BP4, MIR1322,
AL645608.7, ENSG00000253817, SLC25A25, HGH1, ELFN2, SERPINA3, ENSG00000268266, ENSG00000260608, TUB, STARD4, TMEM253, GEMIN5, NOTCH2P1, ANKAR, RPS19, ACTN2, TMEM201, CANT1, MTMR10, COA6, RS1, TET1, RNU6-563P, TGFB1, ENSG00000241815,
TOR2A, ENSG00000258999, GPR160, ENSG00000269095, HORMAD2, SAMD3, PDGFD, RMND5A, RAPGEF5, TRBV5-1, NEK9, PDIA3, RHOBTB1, EFCAB13, LBX2-AS1, ENSG00000278678, CACTIN, ENSG00000228485, ENSG00000260472, ENSG00000260033, ZNF443, LMTK1, PTPN1, ZNF813, EVA1A,
ADCY6-DT, LRP4, ABCF2, SCARNA9, AC025575.2, RNU6-7, ENSG00000273812, CYP2U1-AS1, GAB3, RIOK1, PFN2, PIGG, ACLY, LINC02226, PDE4C, TAOK3, RUFY4, SS18L2, TRGV2, MYOZ1, RPS6P17, C3orf52, AC005523.1, SNHG20, RBBP9,
AL354707.1, CHEK2, NT5DC4, UNC5A, EEF1A1P14, ENSG00000255864, LETMD1, COX6CP7, CASK, PIERCE1, CIDEC, HOXD13, FBXO34, EPB41L3, ENSG00000281548, AL050402.1, ZFAND2A-DT, PCNA, HSP90AB1, UGT2A3, ENSG00000224162, AL355482.1, RFTN1, TIGD2, AKR7A2,
IL1R2, AC137579.1, MIR3973, IDUA, SFT2D2, AL512288.1, HDHD2, LINC02008, CCNE2, SYBU, PMP22, MADCAM1, ENSG00000239254, CHRM1-AS1, LINC03070, FAHD2A, EXOC3L1, ATIC, AC064801.1, PHF6, GALNT1, SHMT2, ENSG00000266673, ZNF302, PDE2A-AS1,
GAB1, NEMF, MIR323A, DHRS4L1, AL592295.4, LOC105371773, LAMP2, ENSG00000224680, MIR181A1, AC015912.1, TMEM217, NONO, KRT18P59, AC093726.2, LOC105372705, NUF2, PLCG1, AC002511.1, DTX3, PYGO2, SNORD46, KCTD9, MATK, ENSG00000267375, NPAS2,
AL359551.1, BMP8B, LOC124900320, AC009511.2, TMEM191B, ATP12A, TENT5C-DT, AC090844.2, U4, TK1, AC106799.1, OSGEPL1, RNU6-193P, ENSG00000258957, RPL21P54, NCAPD2, ENSG00000234569, RN7SL363P, SMIM13, SCG5, ST3GAL3, ZC2HC1C, BMERB1, ZMIZ1-AS1, RNASEH1,
AC137590.2, SATB1, LOC102724434, ENSG00000280303, ENSG00000270870, ENSG00000259405, FCF1, BCKDHA, SMAGP, TSKU, DYNLT2, AL021026.1, IL20RA, RNU6-1005P, WDR5B, ENSG00000259257, ZNF747-DT, CCSAP, ENSG00000223799, NSMCE3, GNL3, NCKAP1, ZNF514, P3H2-AS1, DICER1,
KCNH1, RABL2B, SDCCAG8, PACS2, ENSG00000260851, ENSG00000237854, SLC11A2, ENSG00000249105, ENSG00000248458, WASHC2FP, ABHD15, BX284668.6, LINC00240, AC073133.1, KRIT1, EXOC6B, ENSG00000279836, SHC2, MSH5-SAPCD1, LOC729732, RNY1, LRP2, ENSG00000176700, MAFA, EME1,
ENSG00000258376, AC008825.1, MMP13, PFKFB3, ZNF888, FAM21EP, LINC02777, ZNF83, MIR181A2HG, AFF4-DT, RNY4, ENSG00000255093, CR2, GPR146, RBPMS-AS1, INPP4A, TPMT, ENSG00000255568, ENSG00000251161, TSR3, ENSG00000196266, PPAT, CTSC, C2orf68, ENSG00000255000,
NFE2L3, GUCA2A, RPS6, IFT70B, HLA-DOA, BET1L, DNTTIP1, ARPC1A, RTN2, ENSG00000272994, RHOBTB3, RAD23B, MIR6853, HMGXB3, CHN2, AL158835.2, COPS8, TRAV5, MKRN2OS, RNF170, TGFBRAP1, MICOS13, LSM10, PABPC1, HMGCS2,
CETN3-AS1, ENSG00000230955, HECW2-AS1, SUCLA2-AS1, CETN2, DIXDC1, LOC124900637, RN7SL336P, MED4, ENSG00000223508, CNNM3, ICE1, SNTG1, ENSG00000249590, MORC2, KDSR, HLMR1, MGAT2, ENSG00000263884, ENSG00000260774, LYST, CEP250, CCT7P2, ATP4A, ZNF684,
GAS2L2, TREML1, DYM, FAM47E-STBD1, BTF3, UBAC2-AS1, MAFF, TRAPPC2B, UBN2, DBR1, ENSG00000256500, ENSG00000268643, MIR135B, MTATP6P16, SNX7, ENSG00000245059, GLOD5, EPHX1, ENSG00000218672, IQGAP2, PPP2R3B, LOC105378933, CYP19A1, NUP214, KIF3A,
XPO6, ENSG00000233590, ENSG00000273015, ENSG00000264029, CFAP410, DEDD2, PAN3, CNKSR2, SETD5, MATN1, EPHB4, CHCHD7, GALC, SET, ENSG00000261864, PSMB5, PCOLCE, AL353681.1, SLC52A2, AC144450.1, SPATA41, ZNF664, SEL1L3, ZNF791, AC011468.5,
AIG1, ELF1, BRAF, RN7SL784P, SAA4, MOCS1, LOC124903523, ZC3HAV1L, HSD17B12, ZNF471, ASS1, ENSG00000273472, MBD5, LINC01524, EXOC2, VIM-AS1, HOXC9, ENSG00000215483, THEM6, PCBD1, ENSG00000283352, TWIST1, KCNK13, DDX11L10, UBE2W,
ENSG00000242198, RPS8P7, UFL1, HNRNPM, PFKFB3-AS1, ENSG00000270982, CDCP2, PPP1R16A, JSRP1, MRPS10P2, AC017083.1, MIR1910, PTPRH, CATSPERE, TUBB8P3, DTNB, CCDC90B, ZNF623, IFNAR2, KPNA3, RAB32, ANGPT1, TACC1, TSGA10IP, REP15,
PIK3AP1, STARD5, PEF1, ENSG00000271299, AC004241.4, REEP2, AREG, ENSG00000182621, LCN8, PUSL1, BTF3L4, MTCH2, AL109976.1, GTF2IP11, LINC02343, AGO2, SHISA5, ZNF658, MIOS, MTMR7, C1orf21-DT, TSPAN12, ENSG00000274922, LINC01293, ENSG00000231328,
AC090559.2, NSDHL, SH3PXD2B, TAGLN2, MIR548AA1, PELATON, SNX27, ENSG00000259404, MOB3B, NMB, BARX1, FBXW7, TRMT13, IGFBP5, MIR1282, ZNF682, RCN3, ENSG00000198211, TM4SF4, ENSG00000280177, ENSG00000236153, LRRC8D, TAF15, ENSG00000228242, CHD7,
PSMC6, NEK2, ACOT13, RPL13P10, IGLV1-36, ENSG00000246982, MTMR6, HK2, ENSG00000249334, TUBGCP2, GS1-24F4.2, RBM4B, CHCHD4, KLHL20, DBI, CARF, MLX, ENSG00000278382, SNORA46, ENSG00000249319, ENSG00000262772, TGFB2, EML4-AS1, BOC, PTK2,
AC012358.3, ENSG00000248503, TRMT44, FAM8A1, GTPBP1, DNM1P46, NUCB2, KHNYN, CACNA1D, SFXN4P1, RMDN2, MCU, DNAJA1, H4C8, DUSP8, LOC124903750, ZSCAN12, APC2, ENSG00000270689, HOXB9, ENSG00000232807, TBC1D9-AS1, CHMP4B, ATP6AP1-DT, TOMM6,
FKBP7, TMEM187, SLC7A5, ENSG00000259164, CCN5, ALX4, ZNF781, UTS2R, MOK, ENSG00000253172, HS3ST4, AC027237.4, SCN2A, PRSS27, OR7A19P, SLC2A8, TIMM10B, VPS16, ENSG00000231584, ENSG00000267185, AC006076.1, GUCY1B2, FAM107B, ASTILCS, CMPK1,
ENSG00000250938, LINC00838, CPN1, LIPT2-AS1, SCGB2A1, ZNF395, QTRT2, ENSG00000280186, ENSG00000237380, ATP10A-DT, RN7SL166P, NAA50, DNAJC6, ENSG00000254450, ENSG00000225938, PACRG-AS1, ENSG00000231245, MKNK2, RNU7-18P, NAP1L5P1, HERPUD2, ENSG00000236420, AP002893.1, AP005121.2, TP53,
GDPD5, MYO3B-AS1, SMIM10L2B, APOC1, HCST, AC007731.3, AC007563.2, ENSG00000225297, ZBTB3, ADAMTSL4, PATL1, HCG15, FKBPL, RNU6-890P, GTPBP4, MT1F, GDF11, CATSPERD, TIGD6, ATP6V1D, MESP1, AC005726.5, ENSG00000227790, GPD1, SCAMP1,
HIRA, OSBPL9, TRAPPC14, ENSG00000267047, RNU1-23P, C2orf72, STK3, RN7SL307P, MPZL1, PSENEN, RCAN2-DT, ENSG00000183674, RNU6-835P, RFFL, BCAP31, EPM2A, NR1D1, SPTSSB, ZNF311, CCT6P3, IFT74, ZNF569, OR10C1, ENSG00000257303, SPIN2B,
AKT3-IT1, ENSG00000253395, ENSG00000227934, AC067817.1, TMEM131, RNF216P1, RPL6, LOC101927557, PDK1, NELL2, ENSG00000237888, ACYP2, ZSWIM4, ENSG00000238150, FAM76A, TM9SF4, PPP3CA, TIAM1-AS1, DNAJC8, ACOT8, STIMATE-MUSTN1, TMED7-TICAM2, LY6K, DDHD1-DT, H2BC20P,
RNA5SP72, AL590822.1, UMAD1, RCCD1, ENSG00000227175, GCNT2P1, EFL1, CFAP221, LINC03014, CCNL1, KLF2, ATOH8, MCFD2, TOX4, RN7SL554P, LOC124904072, ENSG00000248740, NEK4, CAMK2N2, GALNT11, RAB11FIP3, SGMS2, TLR3, ENSG00000279865, KLF6,
BX323046.1, ARHGEF7, ANGPT2, ENSG00000254732, ENSG00000250247, TBPL1, ENSG00000228437, MFSD11, MALRD1, RUMY2, TFIP11-DT, ENSG00000260375, RHOV, MSL2, SEMA4F, SMIM14-DT, DICER1-AS1, EIF4A2, TNFSF10, TBC1D4, LINC00857, SDSL, RIC8B, ARSG, OR2G3,
PIK3C2A, AC091588.2, F8, DNAAF5, HCG25, ARHGEF18, IL1RAP, SH3PXD2A-AS1, AKAIN1, HAX1, TMBIM1, RNU4-40P, DLG1-AS1, R3HDM4, IRAK4, LINC01925, SCAPER, NCOA5, PDE4A, TMSB4X, TOB2, SUCO, RNU6-481P, RNF217, ACVR1C,
RCC2, AP001599.1, RNU6-859P, AP2B1, CCDC150, ENSG00000250448, RAD1, ENSG00000267002, PTP4A3, EIF2S2, LOC100506869, MIR203A, GSTA5, CYSTM1, GRK5, MARS2, APOL1, ENSG00000239523, ZNF69, AC026461.3, BMAL1, AKT1, RPS29P20, AL133410.2, RAB3D,
ADCY1, RNU6-540P, MT-TR, ENSG00000224078, SIAH1, OVOL1, EPS8L2, FOXC2, HM13, ENSG00000230300, ACTB, MDFI, ENSG00000263627, MTCO1P29, UPF1, FAM78B, AC007375.3, CCT6A, RING1, PDLIM5, VMA22, UQCC1, RELB, LOC101928450, HSPD1,
ENSG00000231113, MYO6, DDIT4-AS1, FUT4, SLC35C1, RALBP1, SCN8A, M6PR, ENSG00000276576, ENSG00000283460, ZNF560, TRIB2, TNIK, PNMA6E, LOC124906209, CDKN2C, CCN3, METTL15, PCDHGB3, ENSG00000264538, AC127521.1, TRA2A, COX5B, DUS1L, A2M,
LINC02547, SEPTIN2, NRDC, AL135902.2, VPS4A, ENSG00000223787, CASD1, KRTAP4-7, C1QL4, RAB8B, COX11, RTF1, ENSG00000225914, RPL9P24, H4C4, ENSG00000223982, TBC1D3P7, LBX1-AS1, MIR378G, EXOC4, RSPH1, RAP2C, ETV1, OR10J7P, MIR3678,
ENSG00000246560, AL078581.3, ENSG00000278966, AQP7, MXD3, ZNF565, KLC3, MIR641, UBR7, BRPF1, ZNF461, VPS51, ENSG00000257545, AC015878.2, MAP3K6, NR1H3, SPTAN1, SPAST, C6, SNHG12, FGL1, HID1, LINC00602, CD200, IER3IP1,
ENSG00000272162, RPL23AP82, LOC100652758, TSPAN17, ENSG00000275944, ABTB2, ELOVL1, ENSG00000228700, ENSG00000236617, COMMD10, NDUFB4P8, AL022323.4, NAGK, RPS6KC1, ETNPPL, ZFYVE1, ENSG00000225806, SNX8, TEX15, IDE, POLE3, ENSG00000274606, TRIM9, MIR193A, EFNA3,
GPC4, CMTR1, ENSG00000267751, CMC2, ZNF747, LINC00612, CFAP251, AC009320.1, IQSEC3, IGF1R, COG7, CPED1, AL355075.4, ENSG00000250115, GSTK1, AC069023.1, ARHGAP27, IL17RB, SERPINE1, IMP4, IFNL3, TUT4, GNB1, ZNF619, FBXL9P,
INSM1, DNAJC18, SLC12A2-DT, ULK1, CALM2, ENSG00000224418, RYK, MLF1-DT, SLC22A12, SNX10-AS1, TCEA1, FARP2, ENSG00000281676, CDK2AP1, KLHL36, MARCHF4, AC012306.2, ENSG00000258577, MYO1G, TENT2, BCL6, METAP1D, ORM2, MEF2C-AS2, UBA52,
RNF145, AC026401.2, LINC02167, AP003031.1, GBP1, SEMA6C, RN7SKP11, HEY2, C19orf53, LINC00847, ENSG00000226965, NISCH, ZBTB18, LINC01503, MLXIPL, AC100791.1, MTG2, CRTAP, H3C4, RNU6-407P, ENSG00000280137, CLPS, VPS13D, C7orf57, KIAA0319,
AC073530.1, AC104985.2, AL022323.2, ZNF100, SPHK2, ENSG00000232480, ENSG00000231334, MIR4670, ENSG00000259425, GAR1-DT, ENSG00000226580, ZNF782, OSGIN1, ATP2B4, ZSWIM7, ENSG00000230084, GET1, AHSA1, SYPL2, BTNL12P, CYP20A1, PLEKHA7, GRIFIN, LDAF1, CCNY,
ITPR1, ENSG00000231566, AL139120.1, DNAJB6, POTEF, ENSG00000237799, ENSG00000279488, ENSG00000248050, ENSG00000271784, RNU6-237P, NFIA-AS2, LOC105375484, ENSG00000278077, LNX2, LOXL2-AS1, NEXN-AS1, STK33, MOCOS, STK32C, RNA5SP407, ATL2, AC090360.1, SELENON, FAM66B, DDX11L5,
VAMP2, C16orf46, CSHL1, LINC01635, SENP3, ENSG00000271949, AL138899.1, CCDC169, MIR4425, SLC44A3, PRPF3, MIR610, AP001432.1, MBD1, ENSG00000239873, CDK5P1, LMNB1, ENSG00000272459, SOCS4, PRLR, ATRN, GTF3AP2, DNAJB1, ENSG00000229068, SCLY,
SNORA3A, ZBTB42, SNORA21, CDHR5, PALD1, MIS18A-AS1, CFAP69, RNF168, FASTKD4, IGFBP6, ENSG00000272562, RAB17-DT, MMP17, CCNG1, ATP6V0E2, PSKH2, COX6C, TIAL1, PYGB, TREX1, ENSG00000239881, CBX6, PSMF1, REV1, MTHFSD,
NPC1L1, UTP14A, AC100835.1, ENSG00000266950, LOC102724023, MSANTD2, MIR4251, FHDC1, SOCS6, ENSG00000224944, ENSG00000230201, CHMP7, TAF1A, UBE2Q1, RPS2, AHCYL2, YY1, RAD17, ZDHHC19, QPCT, ENSG00000225407, SRP19, AL449266.1, TMEM72-AS1, AQR,
STMN1, AL354861.2, HMOX1, MARCHF2, RPRD2, MPP3, DNLZ, ENSG00000237553, GPAT3, TRPS1, ENSG00000276141, ENSG00000278482, COL17A1, UFD1, MATCAP2, PGF, PSME3, PDP2, ENSG00000223595, AC008083.4, NOL3, ZNF141, ENSG00000235606, SERPINA6, CATSPER4,
LINC00254, AC080013.5, RPGRIP1L, KCNC3, PMPCB, FBXL2, MYL6B-AS1, MAPRE2, RBM38, ENSG00000244560, ANKRD16, EEF2, RPL17P7, ATXN7L3-AS1, ENSG00000253455, AC079598.1, GSR, KRTCAP3, AC020978.4, CDH26, AC147067.1, RPL23AP8, BSX, HTT, AC073288.2,
ZNF124, AC092916.1, MTCO3P47, MEIS3, SYNE1-AS1, NIBAN2, ENSG00000252804, EHBP1, ERI2, ENSG00000206549, PYY, VCAN, COL1A2, LINC00629, RPL19, TRAPPC13, MAN1B1, PLA2G6, ENSG00000261727, LRRC78P, AL354892.1, BRCA1, FYB2, ENSG00000264545, RNU7-129P,
ZNF3, WASL-DT, ENSG00000236514, SLC35E4, ENSG00000255326, ZFAND4, AGK-DT, SARS2, PELI1, H2BC12, SNORD63, SPTBN4, PDE2A, BARX2, FARS2, PRRT1B, ENSG00000254747, ADD2, DAPK1, MIR4733, RASSF3, FEM1A, CDC42P1, CEP72, ENSG00000260186,
CYB561D2, MIR145, MEP1A, SEPTIN7P1, PDLIM2, SH3GL2, ATF2, LINC01191, CIB4, GPCPD1, AC104777.2, RB1-DT, MPHOSPH9, AL161431.1, ENSG00000271049, FSD1, RGCC, NUDT19, CATSPER2P2, ESAM, MIR7155, C4orf33, CD55, NPPA-AS1, SPRY2,
AC019257.2, ENSG00000220804, DCXR-DT, HORMAD1, NRAD1, LOC105370792, LIMS1, LRRC3, MAP4K2, RDH10, PURG, BRI3, ZNF362, DTWD2, COG8, FNIP2, APOBEC3C, ENSG00000213904, ANKRD11, RN7SKP192, NOS3, DNAL4, RNA5SP409, RNA5SP385, CLPTM1L,
MIR3689F, AL445309.1, TMEM132E-DT, IFT43, SLFNL1, AC100807.2, ENSG00000225292, SLPI, IRF2BP1, EPGN, UST, EIF4ENIF1, MYO5C, SAXO2, MARS1, RCL1, ZNF670-ZNF695, ENSG00000279796, TMEM67, SPARC, MIR4641, GFM1, THAP4, C4BPB, S100A8,
CLIP1, SEC61G, NKX6-1, ZNF850, MRPL38, ENSG00000262470, ANO1, ENSG00000260870, KCTD3, MIR4500HG, PLEKHH2, TSLIG2, AC130324.1, HNRNPAB, SLC39A4, RSPO4, RPL21P95, CIB1, HK2-DT, PGAM1, MAMDC2, LCP1, S100PBP, EFHC1, ZNF16,
AC004053.1, ALDH1A3, C5orf47, NDUFB2, DHX9, THSD7B, PPP5C, MPZ, DSN1, AC009720.1, COL22A1, ENSG00000273217, SERPINB6, HELZ, MMEL1, RPL10, LINC00174, RAB8A, ILRUN-AS1, LINC02870, ICAM3, ENSG00000246877, ENSG00000225510, AL691482.3, AOX2P,
STAT2, AC099684.3, UQCRC2, SNORA71D, CKAP4, QNG1, AL139412.1, AC022509.3, TNNI3, MIR3650, ENSG00000225264, TTC24, SLC27A2, ADD3, HSPB2-C11orf52, ENSG00000226074, NRXN3, RPAIN, DYRK3, CAMTA2, ELMO3, ENSG00000272896, NAB1, LINC02593, DYNC1H1,
TMEM25, LOC101929470, ATP6V0D1-DT, ADK, ENSG00000272086, MPP4, PKP2, ZNF710, ENSG00000167807, TIMCC, OR2A25, SPEN, ENSG00000259242, RPL26, RNU6-1301P, FAM99B, AUH, GINS4, SEC24C, RRM2, KIAA0930, AC009974.1, MIGA2, ENSG00000280968, TRAF5,
BARHL2, ANKRD17-DT, ENSG00000225675, OPRD1, SLC6A4, MFAP1, LCDR, TMEM101, PTPN2, ANGPTL5, HSD17B11, AC114741.1, UBE2Q2P7, SSTR5-AS1, FRMD6, ADAMDEC1, GTF3C5, ENSG00000230142, ZNF562, ENSG00000224086, MTLN, TNFRSF10A, RPP21, ZNF18, MT-ATP6,
ENSG00000271048, RPS12, AP001107.3, AIMP1, OARD1, PTCH1, AC008572.1, CDK16, AC078802.1, ENSG00000215440, PBX4, SNORD125, PTK7, MMP11, CFAP119, ADAP1, AC013731.1, BCL11A, SRP68P1, GFOD1, CRBN, AC068888.2, KIDINS220, ENSG00000263368, SLC35A5,
AC135507.1, LINC02985, ZNF577, ISCU, EEF1AKMT2, AL732314.6, ENSG00000231648, RAPSN, MIR574, WDR62, KPNA7, TRAPPC3, AP003064.2, RIOX1, AMBP, DGKE, PEX12, LINC01827, NFYB, SLC7A5P1, SACS, PWWP3A, RABGAP1L-DT, DNAJC4, BACC1,
AC005332.4, HNRNPD, ENSG00000248365, AZI2, AL355303.1, ALKBH3-AS1, CYP8B1, ENSG00000245970, RASD1, IFT46, PHB2, PPP4R3B, NIPAL3, NDEL1, PDIK1L, RNA5SP38, KLHL22, ZNF446, NFKBIZ, AC090826.2, KATNIP, LINC02380, RMP24, SNORA84, PSMC1,
MIR302E, PLEKHH1, TRIO, NELFCD, PTMS, VMP1, RPS27L, FLYWCH2, MTFMT, MIR933, CLP1, NRSN2-AS1, SLC5A9, AL355310.3, ENSG00000279660, AL049775.2, LOC642474, ENSG00000274827, LINC02055, ARFGEF1-DT, PLA2G12A, PRKD3, TWSG1, RASGEF1C, NCAPH,
AC007996.1, DPPA3P12, JMJD6, VPS52, FLOT1, TBC1D24, GM2A, BNIP3P14, PIF1, PKNOX1, ZNF850-DT, AGRN, CHRNA7, MIPEPP3, LEF1-AS1, CHURC1-FNTB, JMJD7, TMEM33, MIR3689E, GAS2L3, FXYD6, ENSG00000255270, GLUD1P3, ENSG00000267184, ZBTB20-AS4,
LINC01770, AXIN1, AC104653.2, ERVV-1, Z94721.1, UBE2J2, RPS27, DDX47, LOC105371430, LINC02542, H2AC7, WASL, ADCY6, CDC37L1, SIN3A, PRTN3, PPM1M, AC125494.1, SPATA31J1, GMPPB, ENSG00000236960, ADO, NGDN, GCNT3, CASP10,
HEBP1, IMMT, ALDH9A1, POLA2, IL17RE, CCDC88B, MAD2L2, ADISSP, DDRGK1, AL591222.1, PRSS41, ZNF287, CREM, AL136115.1, ZNRF3, AC103681.2, CDC25A, GCDH, ZNF700, FAP, AL353600.1, PLA2G4B, LOC124904963, RN7SL41P, ZEB2,
KRTAP12-2, ENSG00000253102, FHL1P1, IRF2BP2, TRIM41, CAPN1-AS1, ENSG00000255992, RBM7, TRIM47, MGAT1, VSTM5, MIR4435-2HG, RHPN2, AC005154.4, USP38, METTL14-DT, LETR1, AC013546.1, LCLAT1, SUPT3H, TMEM51-AS1, CCDC39-AS1, NOP56, GRB7, UPP2-IT1,
BMI1, PEX26, ENSG00000253477, BKGD, ENSG00000237001, AGA, VWA1, AC008438.2, UBA6-DT, ENSG00000255286, PLXNA4, CYP39A1, DLEU2, ISM1, ENSG00000227758, ANKDD1A, RPP40, FER, DNPEP, RALB, USP16, MITF, FMNL2, PLAG1, SNTB1-AS2,
PRDM9, F12, C1S, ZNF702P, MNAT1, GABRB3, ATP5MG, ENSG00000249888, ETS2, ENSG00000276233, RAD21-AS1, ENSG00000264574, CSTF2T, CNOT6L, RNF44, GALNT3, MIR6781, MINAR1, RNVU1-6, SPEF2, PAK1, THAP10, GPHRB, LINC01555, RNU5D-1,
MMP25, SPCS3-AS1, RNU2-5P, ARHGDIG, CRP, BAIAP2-DT, PPIL1, VPS29, ENSG00000283580, PRAME, AC006213.2, ENSG00000283156, ENSG00000139323, INTS14, H4C6, SHISA2, CKAP2L, ENSG00000253912, HSD17B2, SCN3B, ENSG00000130703, ENSG00000257622, ENSG00000249806, TRMT112P2, ENSG00000271119,
PLEKHH3, MYCL, KCTD7, SYT10, EARS2, ZNF480, LMLN, ENSG00000253915, TMEM161B, PARP6, PHB1, TOMM22, ENSG00000224321, SLC47A2, LIFR, ADGRF1, LINC01497, CHPT1, LRRIQ1, PDS5B, MT-ND1, ADGRA2, MMP19, SYNCRIP, ENSG00000159239,
MORN3, AC020611.2, PSIP1, ZNF226, C20orf96, HMOX2, MIR3065, TMEM245, CHML, GGPS1, ENSG00000280225, PLGRKT, FAXDC2, FTCDNL1, TMEM35B, STAP2, MINCR, AC010273.3, CALU, MRI1, TMEM212, P3H1, AGAP1-IT1, ASNSP4, NVL
